microRNA set: acrosome assembly (GO:0001675)
Species: Homo sapiens
Database: miEAA, GO Annotations indirect mature

microRNAs (266):
hsa-miR-3121-3p, hsa-miR-596, hsa-miR-4795-3p, hsa-miR-3163, hsa-miR-376c-5p, hsa-miR-4695-5p, hsa-miR-3929, hsa-miR-377-5p, hsa-miR-17-5p, hsa-miR-93-5p, hsa-miR-6829-3p, hsa-miR-548f-5p, hsa-miR-205-3p, hsa-miR-3689d, hsa-miR-197-3p, hsa-miR-4695-3p, hsa-miR-630, hsa-miR-611, hsa-miR-8055, hsa-miR-3165, hsa-miR-106b-5p, hsa-miR-4779, hsa-miR-4705, hsa-miR-186-5p, hsa-miR-6745,
hsa-miR-1468-3p, hsa-miR-127-5p, hsa-miR-4794, hsa-miR-548az-3p, hsa-miR-4728-5p, hsa-miR-504-3p, hsa-miR-4452, hsa-miR-32-5p, hsa-miR-10a-5p, hsa-miR-124-3p, hsa-miR-3150a-5p, hsa-miR-191-5p, hsa-miR-183-3p, hsa-miR-6732-3p, hsa-miR-4314, hsa-miR-4708-5p, hsa-miR-16-5p, hsa-miR-6791-3p, hsa-miR-3156-3p, hsa-miR-6513-5p, hsa-miR-6088, hsa-miR-515-5p, hsa-miR-6504-5p, hsa-miR-500a-5p, hsa-miR-3682-3p,
hsa-miR-4646-5p, hsa-miR-1179, hsa-miR-101-3p, hsa-miR-885-5p, hsa-miR-192-5p, hsa-miR-485-5p, hsa-miR-10b-5p, hsa-miR-6871-3p, hsa-miR-3689b-3p, hsa-miR-548g-5p, hsa-miR-6771-3p, hsa-miR-4482-5p, hsa-miR-664a-5p, hsa-miR-5591-3p, hsa-miR-1307-3p, hsa-miR-3122, hsa-miR-2355-5p, hsa-miR-7843-3p, hsa-miR-3130-5p, hsa-miR-548e-3p, hsa-miR-3689c, hsa-miR-6751-3p, hsa-miR-30e-5p, hsa-miR-18b-5p, hsa-miR-6746-5p,
hsa-miR-4327, hsa-miR-15b-5p, hsa-miR-5001-3p, hsa-miR-4487, hsa-miR-151a-5p, hsa-miR-339-5p, hsa-miR-6514-5p, hsa-miR-576-3p, hsa-miR-6804-5p, hsa-miR-1199-5p, hsa-miR-616-3p, hsa-miR-3131, hsa-miR-3150b-5p, hsa-miR-4638-5p, hsa-miR-4718, hsa-miR-4649-3p, hsa-miR-218-5p, hsa-miR-4282, hsa-miR-6879-3p, hsa-miR-4309, hsa-miR-92b-3p, hsa-miR-4742-3p, hsa-miR-6506-5p, hsa-miR-519d-3p, hsa-miR-1912-3p,
hsa-miR-5682, hsa-miR-3689a-3p, hsa-miR-195-5p, hsa-miR-3913-5p, hsa-miR-4494, hsa-miR-6833-3p, hsa-miR-5692a, hsa-miR-6836-3p, hsa-miR-633, hsa-miR-6827-3p, hsa-miR-6890-3p, hsa-miR-3120-5p, hsa-miR-8079, hsa-miR-18a-3p, hsa-miR-21-5p, hsa-miR-3134, hsa-miR-6507-3p, hsa-miR-340-3p, hsa-miR-548x-5p, hsa-miR-363-5p, hsa-miR-29a-3p, hsa-miR-335-5p, hsa-miR-323b-3p, hsa-miR-383-3p, hsa-miR-760,
hsa-miR-7853-5p, hsa-miR-6830-5p, hsa-miR-6884-5p, hsa-miR-4478, hsa-miR-6089, hsa-miR-6499-3p, hsa-miR-151b, hsa-miR-4524b-3p, hsa-miR-320a-3p, hsa-miR-652-5p, hsa-miR-548a-3p, hsa-miR-6773-3p, hsa-miR-607, hsa-miR-30b-3p, hsa-miR-7977, hsa-miR-4765, hsa-miR-6787-3p, hsa-miR-1289, hsa-miR-4772-3p, hsa-miR-6880-5p, hsa-miR-6888-3p, hsa-miR-7845-5p, hsa-miR-2053, hsa-miR-6741-3p, hsa-miR-142-5p,
hsa-miR-4770, hsa-miR-3160-3p, hsa-miR-6780a-5p, hsa-miR-4999-5p, hsa-miR-29c-3p, hsa-miR-15a-5p, hsa-miR-4280, hsa-miR-122-5p, hsa-miR-569, hsa-miR-3671, hsa-miR-149-3p, hsa-miR-29b-3p, hsa-miR-6778-3p, hsa-miR-6779-5p, hsa-miR-1272, hsa-miR-149-5p, hsa-miR-5582-3p, hsa-miR-450a-1-3p, hsa-miR-1322, hsa-miR-6873-3p, hsa-miR-802, hsa-miR-1245a, hsa-miR-6516-5p, hsa-miR-3613-5p, hsa-miR-192-3p,
hsa-miR-4273, hsa-miR-375-3p, hsa-miR-129-5p, hsa-miR-1306-5p, hsa-miR-484, hsa-miR-6822-3p, hsa-miR-548f-3p, hsa-miR-6739-3p, hsa-miR-532-3p, hsa-miR-483-3p, hsa-miR-665, hsa-miR-7106-5p, hsa-miR-5590-3p, hsa-miR-18a-5p, hsa-miR-376b-5p, hsa-miR-6134, hsa-miR-6811-3p, hsa-miR-887-5p, hsa-miR-8057, hsa-miR-30c-2-3p, hsa-miR-4301, hsa-miR-6851-5p, hsa-miR-92a-3p, hsa-miR-4534, hsa-miR-215-5p,
hsa-miR-136-5p, hsa-miR-1277-5p, hsa-miR-103a-3p, hsa-miR-455-3p, hsa-miR-548aw, hsa-miR-4635, hsa-miR-3198, hsa-miR-5695, hsa-miR-215-3p, hsa-miR-431-5p, hsa-miR-6799-5p, hsa-miR-4480, hsa-miR-6788-5p, hsa-miR-6807-5p, hsa-miR-6785-5p, hsa-miR-519e-5p, hsa-miR-4722-5p, hsa-miR-8082, hsa-miR-4735-3p, hsa-miR-519d-5p, hsa-miR-4293, hsa-miR-619-5p, hsa-miR-105-5p, hsa-miR-2117, hsa-miR-214-5p,
hsa-miR-4768-5p, hsa-miR-100-5p, hsa-miR-1250-3p, hsa-miR-4677-5p, hsa-miR-6086, hsa-miR-1261, hsa-miR-3065-3p, hsa-miR-1295b-5p, hsa-miR-3674, hsa-miR-4697-3p, hsa-miR-5011-5p, hsa-miR-6883-5p, hsa-miR-558, hsa-miR-143-3p, hsa-miR-499b-5p, hsa-miR-4786-3p, hsa-miR-548ar-3p, hsa-miR-24-3p, hsa-miR-20b-5p, hsa-miR-7160-5p, hsa-miR-4294, hsa-miR-1537-5p, hsa-miR-889-3p, hsa-miR-30c-1-3p, hsa-miR-1304-3p,
hsa-miR-20a-5p, hsa-miR-6845-3p, hsa-miR-204-3p, hsa-miR-7847-3p, hsa-miR-25-5p, hsa-miR-6733-3p, hsa-miR-3064-5p, hsa-miR-1273h-5p, hsa-miR-3192-5p, hsa-miR-3662, hsa-miR-6771-5p, hsa-miR-7156-5p, hsa-miR-6840-3p, hsa-miR-6514-3p, hsa-miR-4302, hsa-miR-548aj-5p
